microRNA set: signaling receptor regulator activity (GO:0030545)
Species: Mus musculus
Database: miEAA, GO Annotations indirect mature

microRNAs (5):
mmu-miR-362-3p, mmu-miR-324-3p, mmu-miR-574-5p, mmu-miR-329-3p, mmu-miR-466i-3p
